# MLXIP (MLX interacting protein)

Organism: Homo sapiens
Source: ChEA3 tissue library, innate immunity
Content: genes co-expressed with the factor in samples of this tissue

Co-expressed genes (300):
CUX1, GGA3, INPP5D, KCNAB3, LRCH4, SMYD4, CICP27, GRK2, ZNF692, NDOR1, BICRA, MAP2K7, TBX6, ASB6, GANC, CAPS, SMPD4, WAS, SETD1B, DGKZ, RELT, GIGYF1, ARHGAP17, RP11-192H23.4, EP400P1,
PHYKPL, DEPDC5, CAMTA2, MS4A4E, ULK1, AMPD2, ARHGEF1, NIFKP4, TRMT10B, SLC25A35, ZNF335, SLC12A9, TCOF1, MTFMT, PLEKHM1P1, ACAP1, ZNF384, TRIM41, DNM2, RNF44, PRLHR, TEPSIN, MAN2C1, RHOT2, SRSF11,
PARVG, DENND4B, PNPLA2, SSH2, MKNK2, NUP214, PILRB, ZSWIM1, KLF17, TXNRD2, GSTM2, MDM4, MYLK4, MT-CYB, UPK1B, MYO1F, IKBKB, KLK11, SCB-64M4.1, VWA5B1, NADSYN1, DDX51, CRTC2, LYPD8, NLRP8,
OR7E59P, ZMIZ2, GTF2IP13, LTB4R2, MAVS, SCAMP4, CTC1, OR8S1, SCAF4, PTCD1, SYVN1, NATD1, RFX1, KCNJ15, SEC31B, CFAP221, MIGA2, PCDHGA3, SLC16A7, ARSG, HOGA1, NMUR1, UBA1, RP11-504P24.3, SAP25,
MNT, PRDM15, RSKR, CSTL1, NCLN, NCKAP5L, TFAP4, ACIN1, HDAC10, BCAS1, STAG3L3, DDX39B, ATF6B, PPP6R1, SCLY, OPA3, SLC2A11, ARHGAP9, HNRNPL, AC068044.1, POLN, DNAJC4, SNX15, YWHAQP5, ARAF,
PRMT2IP, LY6G5B, CAPN15, PDPK2P, CLASRP, TRABD, ATF7, ETF1P2, GLI4, DDX55, OR7D2, FAM9B, STRADA, C2CD2L, MIOX, CFAP97D1, RNF125, RP11-291L22.9, SLC26A8, PAM16, USP8, MYCBPAP, RP11-277I20.3, MIA2, GOLGA6L1,
ANKRD23, PTPN18, AP005901.1, RP11-52B19.10, IQCF1, AK4P2, ATG2A, WDTC1, KLHL17, KIR3DX1, CABP4, MBOAT7, RP3-465N24.5, PCDHGB8P, CYP4A22, OPN1SW, FAM229A, SLC27A5, NFIC, NOXRED1, ZFTRAF1, RP11-451F14.1, RP11-644F5.10, DNAH2, SRSF9P1,
BDH1, NOP2, ZXDC, MT-ND1, ZNF839, RP11-100G15.12, PHF12, HRH2, PLCB2, C6orf132, RP11-29O13.1, FCF1P1, SHE, DDX27, RP11-473P24.2, RP11-277I20.2, SEC14L6, MLIP, PTTG1P1, EML3, MZF1, RASGRP4, ATP2A3, CTB-167G5.6, HNRNPCP7,
AC013399.3, MT-ND2, NFATC2IP, DNAH1, RP11-343C2.7, PROSER3, RP11-91P24.3, ZNF560, RP11-373N22.4, MRPL4, U2AF1L4, OR7A19P, GYG2P1, AC011431.1, AGER, RP11-301G19.2, ZNF467, BNIP3P8, RP11-325L12.5, KATNBL1P3, RP11-144C15.1, RP11-288C17.1, ZRSR2, CCDC163, RP4-631H13.6,
RP11-208P4.1, LTBR, CHST4, SSX2, RREB1, FBXL18, RP4-809F18.1, RP11-117N2.2, WDR90, TSGA13, LETM2, ZNF99, ABCA7, ZNF672, RNASE10, SRRM2, ZDHHC8, PRSS29P, HMGN1P35, FNDC9, AC130709.1, ALB, ABO, MT-ATP6, FUT2,
RP11-823P9.3, RP11-848G14.5, ARHGEF18, THAP6, INSR, KCNV1, WDR62, LCA5L, USP20, XRCC3, FMNL1, TRIM52, MYO15B, RAD17P2, TTC31, C2CD3, MT-CO3, NXF1, SLC5A5, VPS11, KMT2D, ZNF665, GAB3, RNPS1, PHB1P3,
CFAP107, TMEM214, DENND1A, RPL12P44, NPM1P11, CALM2P2, MLLT1, FAM193B, ATG16L2, CXXC1, PGBD4, RP11-74C1.2, CLCN2, INO80E, TOGARAM2, TOR2A, ZFP42, RP11-257K9.8, HINFP, DDX18P1, NPHP4, PIK3CD, SEC24C, CLMN, RASAL3
